# ER lumen protein retrieval receptor activity

Organism: Sus scrofa
Source: Gene Ontology annotations
Aspect: molecular function
Evidence codes: IBA biological aspect of ancestor; IEA electronic annotation

Binding to an endoplasmic reticulum (ER) retention sequence, a short stretch of amino acids found in a protein that acts as a signal to retain the protein within the ER.

Genes annotated directly (4):
- KDELR3 (KDEL endoplasmic reticulum protein retention receptor 3): enables, IEA
- CEMIP (cell migration inducing hyaluronidase 1): enables, IEA
- KDELR2 (KDEL endoplasmic reticulum protein retention receptor 2): enables, IEA; IBA
- KDELR1 (KDEL endoplasmic reticulum protein retention receptor 1): enables, IEA; IBA

Identifier: GO:0046923
Synonyms: endoplasmic reticulum retention sequence binding
Parent terms: is a signal sequence receptor activity
